# Monocytic_leukemia_cell

Organism: Homo sapiens
Source: Enrichr library Jensen TISSUES
Set type: genes or proteins expressed in a tissue or cell type
Resource: http://tissues.jensenlab.org/

Genes (12):
MMP9, TLR9, CAB39L, C3W5P5, BLTP2, APOBR, CASP4, SCN8A, CLEC4E, PLSCR1, TFEC, MMP17
